GO term: nuclear pore cytoplasmic filaments
Species: Canis lupus familiaris
Database: Gene Ontology annotations
Description: Filamentous extensions on cytoplasmic face of the nuclear pore complex (NPC). In S. cerevisiae, Nup159p, Nup82p, and Nup42p contribute to the cytoplasmic filaments. In vertebrates, Nup358 is a major component.
Identifier: GO:0044614
Synonyms: cytoplasmic fibers of the NPC; cytoplasmic fibers of the nuclear pore complex
Parent terms: is a nuclear protein-containing complex; part of nuclear pore
Aspect: cellular component
Evidence codes: IBA biological aspect of ancestor; IEA electronic annotation

Genes annotated directly (2):
- GLE1 (GLE1 RNA export mediator): part of, IBA; IEA
- NUP98 (nucleoporin 98 and 96 precursor): part of, IBA; IEA
